GO term: contractile muscle fiber
Species: Rattus norvegicus
Database: Gene Ontology annotations
Description: Fibers, composed of actin, myosin, and associated proteins, found in cells of smooth or striated muscle.
Identifier: GO:0043292
Synonyms: contractile fibre
Parent terms: is a intracellular membraneless organelle; is a supramolecular fiber; part of cytoplasm
Child terms with annotated genes: muscle myosin complex (8); myofibril (255); smooth muscle contractile fiber (5)
Aspect: cellular component
Evidence codes: IBA biological aspect of ancestor; IDA direct assay; IEA electronic annotation; ISO sequence orthology

Genes annotated directly (10):
- Trim63 (tripartite motif containing 63): located in, IDA PMID:15601779
- Cryab (crystallin, alpha B): located in, IEA; ISO
- Tnnc1 (troponin C1, slow skeletal and cardiac type): located in, IDA PMID:14985239; IDA PMID:9409484
- Myl2 (myosin light chain 2): located in, IDA PMID:12002261; IDA PMID:9409484
- Myl1_v1: is active in, IBA | located in, IDA PMID:9409484
- Cdk5r1 (cyclin-dependent kinase 5 regulatory subunit 1): located in, IDA PMID:11276227
- Dbi (diazepam binding inhibitor, acyl-CoA binding protein): located in, IDA PMID:11812754
- Cst3 (cystatin C): located in, IDA PMID:8245434
- Tnni3 (troponin I3, cardiac type): located in, IDA PMID:9409484
- Myl1 (myosin, light chain 1): is active in, IBA | located in, IDA PMID:9409484

Genes annotated directly: located in, ISO (10):
Dek, Des, Gja1, Hspb1, Myh3, Neb, Plec, Ppp1r12a, Smpx, Smtnl1

Further genes annotated to more specific terms (245):
Abcc9, Ablim2, Abra, Acta1, Acta2, Actc1, Actg1, Actg1l1, Actn1, Actn2, Actn3, Actn4, Adprhl1, Adra1a, Ahnak, Ahnak2, Ak1, Akap4, Aldoa, Alpg, Alpp, Ank1, Ank2, Ank3, Ankrd1,
Ankrd2, Ankrd23, Anxa5, Arf1, Arhgef25, Asb2, Asph, Atp2a1, Atp2b4, Bag3, Bbs5, Bin1, Bmp10, C16h10orf71, Ca3, Cab39, Cacna1c, Cacna1d, Cacna1s, Cald1, Calm1, Calm2, Calm3, Capn3, Capzb,
Casq1, Casq2, Cav3, Cavin4, Cfl2, Cmya5, Col6a1, Csrp1, Csrp2, Csrp3, Ctnnb1, Dag1, Dctn4, Dmd, Dnajb4, Dnajb6, Dnajb7, Dst, Fbp2, Fbxl22, Fbxo32, Fhl2, Fhl3, Fhod3, Fkbp1a,
Fkbp1b, Fkrp, Flna, Flnc, Frg1, Fxr1, Ggps1, Glrx3, Grin2b, Grk3, Habp4, Hdac4, Homer1, Hrc, Ido1, Igfn1, Ilk, Itgb1bp2, Jph1, Jph2, Jup, Kat2b, Kcna5, Kcne1, Kcnj8,
Kcnn1, Kcnn2, Kcnn3, Klhl40, Klhl41, Krt19, Krt8, Ky, Ldb3, Lman1, Lmod1, Lmod2, Lmod3, LOC134478835, Lrrc10, Lrrc39, Mef2c, Mmp2, Mtm1, Mtmr12, Mybpc1, Mybpc2, Mybpc3, Mybph, Mybphl,
Myh1, Myh11, Myh13, Myh15, Myh2, Myh4, Myh6, Myh7, Myh7b, Myh8, Myl12b, Myl3, Myl4, Myl7, Myl9, Myo18b, Myod1, Myom1, Myom2, Myom3, Myot, Myoz1, Myoz2, Myoz3, Mypn,
Myzap, Nbr1, Nebl, Nexn, Nos1, Nos1ap, Npnt, Nrap, Obscn, Pak1, Palld, Palldl1, Parva, Parvb, Pde4b, Pde4d, Pde4dip, Pdlim1, Pdlim2, Pdlim3, Pdlim4, Pdlim5, Pdlim7, Pecam1, Pgm1,
Pgm5, Polr2m, Ppp1r12b, Ppp2r5a, Ppp3ca, Ppp3cb, Prickle4, Prkd1, Psen2, Psma6, Pyroxd1, Rem1, Rpl15, Rpl17, Rpl4, Rpl6, Rpl7, Rtl1, Rtn2, Ryr1, Ryr2, S100a1, Scn1a, Scn3b, Scn5a,
Scn8a, Sco1, Sdc4, Simc1, Slc2a1, Slc4a1, Slc8a1, Smn1, Sphkap, Sptan1, Sptbn1, Sqstm1, Sri, Stk11, Stub1, Svil, Sync, Syne1, Syne2, Synm, Synpo, Synpo2, Synpo2l, Tcap, Timp4,
Tmod1, Tmod2, Tmod3, Tmod4, Tnnc2, Tnni1, Tnni2, Tnnt1, Tnnt2, Tnnt3, Tpm1, Trim32, Trim54, Trpc1, Ttn, Twf1, Twf2, Unc45b, Vcl, Xirp2
